PMC3853418-1756-8935-6-34-S2.pdf-4-ZNF596 ZNF596
Homo sapiens, Enrichr library Rummagene transcription factors

Study: PMC3853418
Set type: gene sets mined from supplementary tables of open-access papers
Resource: https://rummagene.com/

Genes (42):
- DIDO1 (death inducer-obliterator 1)
- TRMT6 (tRNA methyltransferase 6 non-catalytic subunit)
- MLST8 (MTOR associated protein MLST8)
- NAA20 (N-alpha-acetyltransferase 20, NatB catalytic subunit)
- ATXN7L1 (ataxin 7 like 1)
- WDR74 (WD repeat domain 74)
- TSPYL1 (TSPY like 1)
- RSU1 (Ras suppressor protein 1)
- TSPYL6 (TSPY like 6)
- PDS5B (PDS5 cohesin associated factor B)
- ELOVL4 (ELOVL fatty acid elongase 4)
- DNAL1 (dynein axonemal light chain 1)
- MED28 (mediator complex subunit 28)
- VPS37A (VPS37A subunit of ESCRT-I)
- TIMM10 (translocase of inner mitochondrial membrane 10)
- BCL2L10 (BCL2 like 10)
- GSTK1 (glutathione S-transferase kappa 1)
- AURKA (aurora kinase A)
- TMX2 (thioredoxin related transmembrane protein 2)
- ACTR10 (actin related protein 10)
- ZDHHC24 (zDHHC palmitoyltransferase 24)
- ACP3 (acid phosphatase 3)
- ACTL10 (actin like 10)
- ATP5F1C (ATP synthase F1 subunit gamma)
- PTER (phosphotriesterase related)
- TRUB1 (TruB pseudouridine synthase family member 1)
- SLX4IP (SLX4 interacting protein)
- NFX1 (nuclear transcription factor, X-box binding 1)
- PNISR (PNN interacting serine and arginine rich protein)
- TRIM3 (tripartite motif containing 3)
- COX8A (cytochrome c oxidase subunit 8A)
- MADD (MAP kinase activating death domain)
- ATOH7 (atonal bHLH transcription factor 7)
- KIN (Kin17 DNA and RNA binding protein)
- PPP2R5C (protein phosphatase 2 regulatory subunit B'gamma)
- PIP4K2A (phosphatidylinositol-5-phosphate 4-kinase type 2 alpha)
- RGS2 (regulator of G protein signaling 2)
- DGLUCY (D-glutamate cyclase)
- SERINC1 (serine incorporator 1)
- YIF1A (Yip1 interacting factor homolog A, membrane trafficking protein)
- ZNF22 (zinc finger protein 22)
- CTR9 (CTR9 component of Paf1/RNA polymerase II complex)
